Organism: Rattus norvegicus
Source: miRDB v6.0
Method: targets predicted by MirTarget, scored from 50 to 100; a score above 80 is most likely real

Predicted targets, score 80 to 90 (3):
Fzd8 Mtor Nabp1

Predicted targets, score 90 to 100 (5):
- Kbtbd8 (kelch repeat and BTB domain containing 8)
- Ap1ar (adaptor-related protein complex 1 associated regulatory protein)
- Hs3st2 (heparan sulfate-glucosamine 3-sulfotransferase 2)
- Fgfr3 (fibroblast growth factor receptor 3)
- Smarca5 (SNF2 related chromatin remodeling ATPase 5)

microRNA: rno-miR-99a-5p
